Organism: Danio rerio
Source: Gene Ontology annotations
Aspect: cellular component
Evidence codes: IBA biological aspect of ancestor; IEA electronic annotation; ISS sequence or structural similarity

Genes annotated directly (3):
- amotl2a (angiomotin like 2a): located in, ISS; IEA
- sh3pxd2aa (SH3 and PX domains 2Aa): located in, ISS; IEA
- asap1a (ArfGAP with SH3 domain, ankyrin repeat and PH domain 1a): is active in, IBA

Genes annotated directly: located in, IEA (13):
- afap1l1a (actin filament associated protein 1 like 1a)
- afap1l1b (actin filament associated protein 1 like 1b)
- amotl2b (angiomotin like 2b)
- cttn (cortactin)
- dbnlb (drebrin like b)
- dnm1b (dynamin 1b)
- dnm3a (dynamin 3a)
- palld (palladin, cytoskeletal associated protein)
- pleca (plectin a)
- scin (scinderin)
- sh3gl1a (SH3-domain GRB2-like 1a)
- sh3gl1b (SH3-domain GRB2-like 1b)
- sh3pxd2b (SH3 and PX domains 2B)

GO term: podosome
An actin-rich adhesion structure characterized by formation upon cell substrate contact and localization at the substrate-attached part of the cell, contain an F-actin-rich core surrounded by a ring structure containing proteins such as vinculin and talin, and have a diameter of 0.5 mm.
Identifier: GO:0002102
Parent terms: is a actin-based cell projection
